Kinase: P38B (mitogen-activated protein kinase 11)
Species: Homo sapiens
Database: KEA3, The Kinase Library library
Content: substrates predicted from peptide-array kinase motifs

Predicted substrates (665):
MAST3, PAICS, NECAB2, MTCL1, DMAP1, MAPKAPK2, HNRNPL, AEBP2, FCHSD2, TCF3, NR2F1, SFPQ, PLD2, CNTLN, WASF2, IRF2BP2, ZNF444, ZNF598, CAPRIN2, HVCN1, NES, NAT10, MPG, MAP7D1, JUND,
DYRK2, FARP2, PROSER2, SHANK2, PAK6, CDAN1, ZNF524, EPS8, PCF11, CNKSR1, GLCCI1, KLF2, AHDC1, SRCIN1, ZCCHC8, ZC3H13, SYN1, PPP2R3A, RALGAPB, UTP20, ARID1B, MAFB, KSR2, NKX2-4, EFR3A,
ANAPC2, BAG3, SART1, PROB1, FHDC1, TXNRD3, MCRS1, OGA, AGAP3, PHACTR4, SPNS2, CADPS, REPS2, CSTF2T, LRP6, PPP1R18, SCAP, SLC2A4RG, SRCAP, LMCD1, IRS1, RBBP8, BCL11A, MAP3K11, PACSIN3,
MRTFA, DAZAP1, MAZ, PLEKHA6, LRP2, DAXX, AKT1S1, RAVER1, SHKBP1, RAPH1, TTC31, MARK3, SPICE1, PLEKHG2, RPUSD1, ZBTB4, CUEDC1, MSL1, MDC1, CEBPE, RBL1, AFF2, SH3BP1, CTAG2, PGR,
TRIOBP, APBA1, TPRN, TRERF1, MAPT, IRS2, MAPKAPK5, RASSF7, ZNF608, COPRS, DACT3, DBN1, RGL2, GARRE1, PLEKHG3, TANC1, ESAM, BCL2L11, COL12A1, SPECC1L, NOTCH3, ESPL1, SHROOM3, KDM5A, ANKZF1,
TRIP6, USP43, PLEKHG5, TUSC1, ACTL7B, IRAK1, TRIM24, WASL, INCENP, ALDH1A1, TCOF1, RGL3, AGAP2, AHRR, E2F4, SLCO4A1, RBMS1, PIAS4, ADD2, IL17RC, TFE3, GBE1, BTBD1, PRR33, PPFIA1,
UBR4, POLR3D, IL2RB, TNIP1, NEDD4L, RUFY2, WIPF3, RASGRP1, CASKIN1, ZHX2, COBL, MYBBP1A, HEYL, MFSD6, CSNK1D, ARID1A, PI4K2A, CAVIN3, BCL2L12, CASS4, PPP4R2, TELO2, ARHGEF25, ZFP36, PLCD3,
SF3A1, PRRC2A, CEP89, MARK2, ATXN2L, RARA, ADRA1D, DTX1, TRIM11, NOS3, SNW1, LMNB2, SPPL2B, COL1A1, MYPN, AFF1, CEP170B, TGM1, RAD9A, AKAP13, DOCK5, CENPB, RELL1, ITPKA, ZMYM3,
DOK2, ENC1, YAP1, GIGYF1, UBAP2L, ACSL4, HDAC9, SRP72, CHD4, CEP192, PRR11, DENND2A, ZNF276, WRNIP1, SELENON, PPP1R26, EDRF1, TAF6, SOX15, ARL6IP6, HCN2, FBXO46, TAF3, RFX7, DDX54,
KIF14, FHIP1B, PCDH7, SPRR2D, GRIP2, DIDO1, MT-ATP8, SUPV3L1, ZNF609, ZNF385A, BBC3, TBKBP1, JUN, TNFRSF13B, EPS8L3, RERE, ZNF628, VPS13D, AGAP1, SAMD14, SUPT5H, ANKRD11, FBF1, PTPN11, GSE1,
CCDC6, PCNX3, TBC1D10B, ANKS6, MYO18B, PWWP2A, CDC42EP4, KDM2A, SLC12A9, BCOR, NDEL1, DMWD, KMT2B, ATG2A, MYRF, LNPK, MTX1, MAP1S, PDCD6IP, SMC4, RITA1, FCHO1, TRAF3IP2, ELK1, KCTD14,
POM121, PALLD, KLRG2, TSC1, NUAK1, MCM9, ZBTB3, CIZ1, CENPF, JPH2, KCTD2, SPNS1, SETD1B, NIBAN2, BICRA, OTUD1, MYBL2, FLVCR1, MARCKS, CROCC, TONSL, PPRC1, PDLIM7, STRN4, ABCF1,
TMEM209, UNC45A, TDRD7, AFAP1, MAST2, SRRM1, GIGYF2, LRP5, MICAL3, MAP7D3, NCF1, SOX18, RILP, SPEG, OSBPL5, SH3PXD2B, MYOZ2, ZFHX3, SHTN1, SIPA1, PHF1, MYC, FAM117A, SNTB2, CARMIL2,
NCOR1, STOML2, CCSAP, BAZ2A, TNRC18, PHLDB1, ZNF462, CEBPB, REM2, ENDOV, REPS1, GAS7, MTCL2, ERF, LYL1, NBEAL2, PARVA, CDT1, BCL9L, SETD1A, CDK13, PCLO, RGS14, AJM1, AKIRIN2,
CAPN3, RBL2, MAP1A, TSC22D4, MMACHC, ASAP1, DUT, AMPH, KCNQ3, HUWE1, MED13, NHSL2, SCRIB, MLLT6, AKAP11, SLX4, CRTC2, RPS6KA4, BICD2, DENND2B, PCGF6, MAML1, RETREG3, XPO6, CCDC74A,
NR3C2, AGGF1, PATZ1, CENPV, SYNPO2L, ARRDC1, HASPIN, ZNF142, KIZ, STAT3, SOCS6, TRIM47, CHD7, KANK3, NCKAP5L, PIK3R2, ARHGAP30, ARHGEF17, MISP, SCNN1B, PPP1R37, SH2B3, SEMA3F, HTRA2, REPIN1,
NACA, PTH1R, RAPGEF6, PHF2, PPP1R3F, SRRM2, DRD4, TGFB1I1, PHC1, ARFGEF1, ORAI1, BAHD1, MICALL1, CREB3L2, BCLAF1, ARHGAP22, TGIF1, KIAA0753, ARHGEF40, RBM33, MAST4, MMP1, USP36, NFATC4, USP21,
FAM110D, CIC, MPND, SOS1, VPS37D, PPP1R10, GMIP, TRIP10, AUP1, INO80B, SEMA4C, MTHFD1L, RETREG1, MYO9A, CCNF, NDE1, TRIM3, RFLNB, DCHS1, CC2D1A, SCAF1, ARHGEF11, PKN1, HSPA12B, CIPC,
HJURP, NELFA, DMTN, SNAI1, FHOD1, KAT5, DAB2IP, CTTNBP2NL, ARID5A, PRR15, PLCL2, MIDEAS, GON4L, ATF2, INPPL1, VPS28, DOT1L, ZDHHC18, UBR5, PPFIA3, PTDSS2, SENP6, PHRF1, MEPCE, MED14,
RHBDF1, ACBD3, SOWAHC, RFLNA, COL14A1, SAMD1, GPSM3, PNKP, TMEM63A, KMT2D, BSN, COPB2, FMN2, MGA, TMEM131, SH3D19, POLA1, SYDE1, BRSK2, SEMA6B, SNX20, PIM2, CCDC61, TBX18, KLF16,
ETV6, DYNC1LI2, BEND5, DEAF1, MYO3B, TRIM16, CAPN15, MECOM, CNOT12, CARD10, SH2D3C, EIF2AK4, NUP155, PTGR2, LARP1, DUSP8, WDR7, HECTD1, SEMA4B, MAP7, PDE4B, PDZD2, ABCC4, EP300, MARK4,
ZNF488, ISL2, ZNF318, RIPOR1, ZSCAN5A, TRA2B, TFPT, GPHN, ADRB1, PDLIM2, CENPN, MON1B, CHST14, PLEKHM3, PPP4R3A, CHAMP1, ZNF521, ACVR2A, CDK10, FLNA, SPEN, MYCN, OBSCN, FOXE1, ZMIZ2,
GORASP1, MAP3K9, SYT13, SMARCC1, STAT4, INSIG1, GAB2, PML, TTN, TADA2B, ZFPM1, ORC1, GJA1, SMG5, PLAGL2, FOXC1, MAP2, PKMYT1, SLC4A2, DCAF10, KMT2A, AFDN, COL4A3, RRAS2, KANK2,
C2CD3, FZD6, SSC5D, ARHGEF2, STK32C, UTP3, GPRIN1, PIP4P1, ARHGAP4, RNF214, GTSE1, RPL18, UBE4B, LSP1, MPP2, LIG3, NCOA1, CDC42BPB, GAREM2, HAUS6, CCDC9, TAF12, BRSK1, LAT, SIN3A,
FBRSL1, TRAPPC12, MIDN, SHROOM1, ATN1, GAS2L1, KDM6B, STAC2, PERM1, FOXO3, MAVS, SYNPO, RAI1, PDE4D, IKZF4, NPDC1, DNAJC30, RYR1, GRB10, FOXL2, MACF1, TNS2, ARFGAP3, PPP6R1, SASH1,
ZMYM2, PLEKHN1, DGKZ, WDFY4, DMAC1, IRX5, ADCY6, WIZ, MPLKIP, ARHGAP17, KLHDC4, DENND4A, ESYT3, KANSL1, HSF1, PPP1R13L, CCDC74B, MPRIP, EPB41L1, PRR36, TBC1D17, CCDC88B, ARHGEF1, KIFC3, CCDC86,
KRABD3, MAP3K12, NUP35, DCAF12, N4BP3, CDHR5, MICALL2, VGLL4, NR4A2, NHSL3, USP19, RASIP1, RSBN1L, ZNF687, KSR1
